Set: Increased Circulating Potassium Level (MP:0005627)
Species: Mus musculus
Database: Enrichr library KOMP2 Mouse Phenotypes 2022
Set type: genes associated with a phenotype
Resource: https://www.mousephenotype.org/

Genes (80):
- Abcb11 (ATP-binding cassette, sub-family B member 11)
- Abcb4 (ATP-binding cassette, sub-family B member 4)
- Abcg8 (ATP binding cassette subfamily G member 8)
- Abhd8 (abhydrolase domain containing 8)
- Adam33 (a disintegrin and metallopeptidase domain 33)
- Adck2 (aarF domain containing kinase 2)
- Agap1 (ArfGAP with GTPase domain, ankyrin repeat and PH domain 1)
- Agpat1 (1-acylglycerol-3-phosphate O-acyltransferase 1)
- Ajap1 (adherens junction associated protein 1)
- Ampd2 (adenosine monophosphate deaminase 2)
- Arhgef10 (Rho guanine nucleotide exchange factor 10)
- Arhgef6 (Rac/Cdc42 guanine nucleotide exchange factor 6)
- Asb1 (ankyrin repeat and SOCS box-containing 1)
- Asb5 (ankyrin repeat and SOCs box-containing 5)
- Atf2 (activating transcription factor 2)
- Atp6v0a1 (ATPase, H+ transporting, lysosomal V0 subunit A1)
- Bcl2l11 (BCL2 like 11)
- Casp14 (caspase 14)
- Chchd10 (coiled-coil-helix-coiled-coil-helix domain containing 10)
- Coasy (Coenzyme A synthase)
- Cpap (centrosome assembly and centriole elongation protein)
- Csnk1g2 (casein kinase 1, gamma 2)
- Ctsa (cathepsin A)
- Cul4a (cullin 4A)
- Cul9 (cullin 9)
- Dcaf8 (DDB1 and CUL4 associated factor 8)
- Dele1 (DAP3 binding cell death enhancer 1)
- Ephx1 (epoxide hydrolase 1, microsomal)
- Ercc3 (excision repair cross-complementing rodent repair deficiency, complementation group 3)
- Fads6 (fatty acid desaturase domain family, member 6)
- Gatm (glycine amidinotransferase (L-arginine:glycine amidinotransferase))
- Gpd1 (glycerol-3-phosphate dehydrogenase 1 (soluble))
- Gpr22 (G protein-coupled receptor 22)
- Grin3b (glutamate receptor, ionotropic, NMDA3B)
- Hgsnat (heparan-alpha-glucosaminide N-acetyltransferase)
- Hsd17b1 (hydroxysteroid (17-beta) dehydrogenase 1)
- Hsf2bp (heat shock transcription factor 2 binding protein)
- Jam2 (junction adhesion molecule 2)
- Kdm8 (lysine (K)-specific demethylase 8)
- Klhl3 (kelch-like 3)
- Lefty1 (left right determination factor 1)
- Lepr (leptin receptor)
- Macir (macrophage immunometabolism regulator)
- Mtf1 (metal response element binding transcription factor 1)
- Mybpc3 (myosin binding protein C, cardiac)
- Nedd1 (neural precursor cell expressed, developmentally down-regulated gene 1)
- Nkx2-6 (NK2 homeobox 6)
- Npc2 (NPC intracellular cholesterol transporter 2)
- Nub1 (negative regulator of ubiquitin-like proteins 1)
- P3h2 (prolyl 3-hydroxylase 2)
- Pde6b (phosphodiesterase 6B, cGMP, rod receptor, beta polypeptide)
- Phex (phosphate regulating endopeptidase homolog, X-linked)
- Pkd2l2 (polycystic kidney disease 2-like 2)
- Prep (prolyl endopeptidase)
- Prg4 (proteoglycan 4 (megakaryocyte stimulating factor, articular superficial zone protein))
- Prom2 (prominin 2)
- Rab5a (RAB5A, member RAS oncogene family)
- Rnf43 (ring finger protein 43)
- Rrad (Ras-related associated with diabetes)
- Sack1h (scaffolding CK1 anchoring protein H)
- Sbsn (suprabasin)
- Setd6 (SET domain containing 6)
- Setmar (SET domain without mariner transposase fusion)
- Slc2a8 (solute carrier family 2, (facilitated glucose transporter), member 8)
- Slc46a1 (solute carrier family 46, member 1)
- Slc7a5 (solute carrier family 7 (cationic amino acid transporter, y+ system), member 5)
- Snapc1 (small nuclear RNA activating complex, polypeptide 1)
- Snapin (SNAP-associated protein)
- Spred1 (sprouty protein with EVH-1 domain 1, related sequence)
- Stx16 (syntaxin 16)
- Susd6 (sushi domain containing 6)
- Tent5a (terminal nucleotidyltransferase 5A)
- Tnip1 (TNFAIP3 interacting protein 1)
- Ttll6 (tubulin tyrosine ligase-like family, member 6)
- Txlna (taxilin alpha)
- Usp1 (ubiquitin specific peptidase 1)
- Usp31 (ubiquitin specific peptidase 31)
- Vsig4 (V-set and immunoglobulin domain containing 4)
- Vsig8 (V-set and immunoglobulin domain containing 8)
- Vwa8 (von Willebrand factor A domain containing 8)
